Camsap1
Mus musculus, miEAA, miRTarBase mature

microRNAs (7):
mmu-miR-3113-5p, mmu-miR-3470a, mmu-miR-5123, mmu-miR-3085-3p, mmu-miR-3087-3p, mmu-miR-3064-5p, mmu-miR-1896
